# GNL3

Organism: Homo sapiens
Source: miEAA, miRTarBase mature

microRNAs (24):
hsa-miR-889-3p hsa-miR-615-3p hsa-miR-495-5p hsa-miR-6894-3p hsa-miR-374b-5p hsa-miR-5692b hsa-miR-183-5p hsa-miR-5692c hsa-miR-29b-1-5p hsa-miR-4423-5p hsa-miR-4719 hsa-miR-655-3p hsa-miR-513b-5p hsa-miR-6074 hsa-miR-3691-3p hsa-miR-374c-5p hsa-miR-661 hsa-miR-374a-5p hsa-miR-26b-5p hsa-miR-1277-5p hsa-miR-6514-3p hsa-miR-369-3p hsa-miR-5580-3p hsa-miR-3116
